Gene list: Abnormal Liver Morphology (MP:0000598)
Species: Mus musculus
Database: Enrichr library KOMP2 Mouse Phenotypes 2022
Set type: genes associated with a phenotype
Resource: https://www.mousephenotype.org/

Genes (228):
Clcnkb, Zc3h8, Bst2, Cysltr2, Chst2, Lrrtm2, Vps13b, Tmem240, Timm13, Meis3, Mfsd1, Dram1, Msi2, Cln8, Pdss1, Rttn, Nthl1, Pof1b, Bcl2l12, Serpinb10, C1qtnf1, Gls2, Fgd5, Pdcd7, Tnfaip8l1,
Disp3, Chchd2, Sema6c, Cndp2, Mtap, Extl3, Krt72, Tmem63c, Rxfp2, Zc3hav1l, Ythdf3, Ppme1, Id3, Sun5, Pstpip1, Pstpip2, Garem1, Wdhd1, Abcg8, Arhgef2, Tmem150b, Tgfbr2, Gapvd1, Pax6, Gpr83,
Larp1, Kif9, Bmpr1b, Pdik1l, Btbd18, Slc10a1, Ebf2, Tle4, Ebf1, Chsy1, Vrk3, Hoxa4, Grik5, Pde5a, Fdx2, Hddc3, Gprc5b, Mllt6, Fah, Polr1b, Padi4, Adrb2, Cdh11, Rab39b, Arb2a,
Pfkm, Bambi, Pole2, Camk1d, Wdr11, Tnn, Phkg1, Ddx6, Adgrl4, Il9, Nt5c2, Nup210, Cnot7, Etv6, Sugp1, Pebp1, Fgf20, Pdlim7, Trappc1, Rac2, Lingo2, Hif1an, Sox21, Luc7l, Cdk12,
Kcnn4, Neurl4, Irx6, Top2a, Muc5b, Dbn1, Cuta, Cxadr, Lpp, Slc9b1, Pkdcc, Eloa, Plin4, Chmp2b, Thbs1, Unc119, Acoxl, Fbn2, Scmh1, Gpc1, Rbm22, Hs3st3b1, Ccbe1, Shank1, Gna15,
Mllt10, Rgl1, Spred2, Vdac3, Tmed6, Ccn3, Sowaha, Hacd3, Fam167a, Cd36, Dnase1l3, Epha3, Slc37a1, Trmt1, Iglon5, Pign, Il9r, Sbf1, Pdk2, Alkbh1, Clasp1, Ccl28, Tmem132b, Tbl1xr1, Maf,
Slc29a3, Fam219a, Adnp2, Ppp4r3b, Tfr2, Hikeshi, Aif1l, Plcb1, Gp2, Emb, Ubqln4, Plxna4, Dnmbp, Nynrin, Fstl3, Rpe, Nme2, Akap13, Afdn, Pank1, Wdfy3, Abhd17c, Rbbp4, Asic3, Uggt1,
Zfc3h1, Gal3st1, Wipi1, Aspscr1, Nucb1, Clrn1, Tspan32, Gjb4, Rnd2, Klk11, Ffar3, Malrd1, Ssr1, Il17a, Bcl2l15, Duox2, Erap1, Btbd2, Naa10, Dcaf8, Tmc7, Erlin1, Kat8, Tph2, Cwc22,
Zrsr2, Ubr2, Nab2, Crlf2, Il17ra, Sidt1, Entr1, Trim61, Ube2j2, Cthrc1, Atl3, Rpl12, Dync1li1, Klrb1, Kcnh8, Fmo5, Sfmbt2, Pex1, Ube2f, Epha6, Ubtf, Cacna1c, Zbtb16, Pja1, Sec24d,
Pdgfc, Fbrsl1, Rbm3
